Organism: Homo sapiens
Source: miEAA, miRTarBase mature

microRNAs (10):
- hsa-miR-212-3p
- hsa-miR-130b-3p
- hsa-miR-190a-3p
- hsa-miR-340-5p
- hsa-miR-93-5p
- hsa-miR-552-5p
- hsa-miR-5003-3p
- hsa-miR-302c-5p
- hsa-miR-6083
- hsa-miR-132-3p

microRNA set: ASF1A
